Gene set: hsa-miR-4514
Species: Homo sapiens
Database: Harmonizome dataset TargetScan Predicted Conserved microRNA Targets
Link: http://www.targetscan.org/cgi-bin/targetscan/vert_70/targetscan.cgi?mirg=hsa-miR-4514
Set type: microRNA
Association: target gene-microRNA associations predicted using conserved miRNA seed sequences
Measurement: association by computational motif search

Genes (635):
MAP4 ITPR2 CREB1 CASKIN2 ACO2 TBC1D10A GJB1 PCDH1 H2BC5 LRRFIP1 PRM1 FBLN7 JOSD1 PPP1R11 TIPE2 ZNF207 ZC3H6 GARS1 DLL1 EGFLAM PTMS ZCCHC17 SAMD9L SLC25A32 BAALC
HSPA12B CACNA1B MARCHF6 AZGP1 RANBP3 ACRV1 FLT1 ERGIC1 MATCAP2 NES PRR14L ZNF526 RIOX2 TRIM26 TENM1 MBNL1 ATP2B3 IQSEC1 EGR1 ATXN7L3B TACSTD2 KCMF1 SLC8A2 ATP1B2 DENND10
ARHGEF19 S100A16 KCNIP2 DOC2A PMEPA1 TOMM34 SCAMP5 SSR2 MGAT4A VAMP2 CDK16 CHPF ASB6 PLCB2 PTP4A2 MEDAG DBF4B UTRN TCF7 MAP1A CABLES1 CACNA1A PPP1R1B SLC12A5 MFAP2
TRIM33 DESI1 CSRP1 PAXBP1 WWP2 TRPC4AP HMGN2 MYCN SEMA6C AMER1 N4BP1 PHF8 UNC5A TRIP12 TRAF3 NMNAT3 AR FXYD7 YPEL2 ESRP2 SOX4 PRKACA PLEKHA7 FBXO45 GABRB3
ATP1A1 WHR1 YIPF2 IQCC SYNGR1 AFF2 SPCS2 ARMH3 GUCY2F SPARC SPTSSA SYT1 FLOT2 TFDP1 TESK1 PEAK1 PSD TIMP3 THRA POU4F1 TRIB2 CASTOR1 CRKL SOAT2 DGAT1
SH3GLB2 HCRTR1 TMEM239 SYNRG RDH5 ZMAT3 ERLIN1 GPR26 PALM3 RANBP17 TLK1 ATP1B3 TPBG SLC43A2 NFX1 HIGD1A STMN2 PRSS8 GNG2 PIM2 ASXL1 TRIM55 PHACTR4 TACC1 EVI5L
NXPH4 SUSD6 AKT2 PIM1 ZMYM3 ACAP3 PCDH7 RHO PDLIM2 PTPRU SKI RAB6A GPHA2 DSEL POGZ FAM168B CTDSPL2 TM2D3 TSPAN18 ALAD SHISA7 GRK2 MOSPD1 HLF NRG1
RIMS1 LRRFIP2 ST3GAL6 CS ARHGEF10L ARHGEF12 WNT2B ZMAT2 BCL9L ACTR1A UBE2F SENP3 GALNT10 STRBP PURB RAB1A PDS5A SPTBN2 MAGI1 ABLIM3 TMEM132B IRF6 ACVRL1 NICN1 DIP2B
REN SLC25A47 ELP1 EIF4G3 RAB11B ELOB SURF4 GLG1 MAPRE3 AGTRAP DNAJA2 KIAA0513 KLHL29 ERGIC2 RGS4 NABP2 AQP1 QKI NONO SUV39H1 RXRA MOB3C OTUD6B CSNK1A1 ATG4A
MRPL52 HSBP1 U2SURP ACTR1B CSNK1G3 SH3BGRL2 KMT2D ENO4 STAMBP MTPN TMEM97 HNF1A RNASE11 TXNRD1 GPA33 ZNF652 SMARCD1 PRCD GOT1 PODNL1 MCAM CSDE1 PLEKHF2 PNKD HADHA
NIPAL2 HIF1AN MINDY2 RET APH1A KIAA0753 COTL1 PRKAR2A ESR1 SHISA6 VPS13D MIDEAS MAP3K20 NDC1 CD8B MIDN OTUD7A INHBB XYLT2 CMKLR1 EYA3 SLAMF8 CTTNBP2NL ALDH1L2 UBE2D3
EEF1G TCEA2 SIX3 HID1 AVEN ARF5 IRS2 MARCKSL1 NEURL1B CORO2A POLR3D TRHDE RNF26 KNCN NRGN FOXO1 GMPPA CDK13 SYNDIG1L KIF21B LRP1 RETREG2 VPS37D GLYR1 GTPBP1
CSF1 AFAP1L1 LYRM4 VTI1A RNFT2 TRERF1 SEMA3A POLR2J SLC30A3 HOXD1 HMG20A LANCL2 DDX41 COPS7A BAK1 CAMK2B FBXL20 MAP2 CEP164 NAA20 GARRE1 NLGN2 GAREM1 KLF16 PIP5K1A
HDAC9 BCL2L15 PCNX4 ARHGDIA STARD3NL WASF3 BTBD7 CTNNB1 RNF103-CHMP3 SIPA1L2 BRSK1 OSBPL11 ANTXR1 CHMP3 ERN1 NFIX VCPKMT CELF6 SAMD5 KANK1 SDHC NACC2 MGAT1 SENP8 SCN1B
TCF12 GRIK3 VWA5B2 CHP1 RNF8 SRPRB ZEB1 HDAC4 CD81 MYSM1 PODXL KIF16B WDR83OS HNRNPUL2 LPCAT3 TCL1A MYPOP GPR173 AKAP13 SRSF2 ZNF608 DCAF8 PXMP4 BBLN POU2F1
SPHK2 TEAD1 MSI1 POFUT1 FOXL2NB CLTC TBC1D25 FAM124A SCN4B QTMAN TUB FNDC5 BCAP31 TEAD3 RAB11FIP2 KPNA4 VAMP1 EFS JUP MAPKAPK3 SH3BGRL3 CC2D1B ACTN4 STAT2 PITPNM3
RAI14 UBE2L3 CITED4 PHF2 CSNK2A1 GSG1L SLC6A8 ABCC5 CFL1 CAMTA2 ZEB2 ATXN7L1 EXOC7 AREL1 PDGFB ZNRF1 LYRM2 ADAM11 PTPN7 SMG6 ZER1 FNBP1L KIFC3 CNOT6 NKIRAS2
MAPK10 ADORA1 ASPNAT SCN2B CHRM1 SNX30 DHDDS NFATC4 RMND5A NPTXR PHF19 ATXN7 OTUB1 SCNM1 STIM1 TNFSF14 TNFAIP8L2-SCNM1 UBALD1 PRPF40B TMEM236 MED1 JPH4 TBC1D4 EIF5A2 AP1S1
MAPK3 KIF3C RAB15 MAP1LC3A RIMS4 SKP1 TNFRSF1A SLITRK4 JARID2 SPRY4 RAB11A EEIG1 NECAP1 ARK2C RTP1 MOBP BCL7A ZC3H12C NAGPA SPRY3 SH3PXD2B ABHD14B BIN1 LDLR CCSER2
FKBP4 MCC MED22 MXD4 RANBP10 MAPK1IP1L ATXN7L3 POGK GFRA1 XPO4 CDK6 DMBX1 MYO1C TXNDC5 TOMM20 BEAN1 IKZF4 ETV6 EFHD2 SLC22A23 ST8SIA3 RTL6 GNAI2 PCDHA13 MOB3B
PCDHAC1 PCDHAC2 PCDHA1 PCDHA10 PCDHA9 PCDHA8 PCDHA11 LMNA PCDHA2 PCDHA3 PCDHA12 PCDHA6 PCDHA7 CLDN2 PCDHA5 PCDHA4 MAPK1 FAM167A TSHZ2 ST6GAL1 NPLOC4 VCL CALM3 XYLT1 NMNAT2
LHPP PHLPP2 RAB11FIP4 RAB24 STRN GOSR1 FRMPD4 BACE1 ZFYVE27 FBXO41 VAPA CACNA2D2 EMX1 GRIN1 UGGT1 PIK3R1 DLG2 TMEM164 RAB1B CELF2 GPR55 FPGS SEMA3F KIF3B TMEM132E
NTN1 SRGAP3 TRPS1 PRKCA LUZP1 UBTF NUCKS1 BCL11A KCNN3 BMF WDR5B DIPK2B PHF21A PDP1 VSIR RAP1GAP2 HAP1 AKAP6 CABP1 EIF4E3 MCL1 KDM2A SLC39A10 KIAA1755 ALPK3
HEYL OPCML SAP30L PEG10 OTUD3 KLHL18 EIF4G1 JDP2 GPR180 TRIM44 PAX2 STX3 NFYA ZDHHC21 CPM INSR LASP1 GRAMD2A HS6ST3 DTX3L NXPH3 GIGYF2 SH3TC2 NPTX1 WASF2
CREB5 ADGRL1 RIMS3 TNRC6C INO80D MAFA LEPROT ATP2B4 NECTIN1 PLXNA2 NUFIP2 ZNF106 ELFN2 BNC2 NFIB ADCY1 AGFG2 FBXL18 ARK2N RASL10B CCDC93 MDGA1 TMEM184A ILRUN MAP3K13
GM2A TNRC6B DAGLA GRIP2 NEMP1 BSN NDOR1 CYB561D1 STX1B VPS53
